dopaminergic neuron
Drosophila melanogaster, FlyBase phenotype annotations (phenotypic class, or the anatomical structure affected)

Any neuron (FBbt:00005106) that is capable of some dopamine secretion, neurotransmission (GO:0061527).

Identifier: FBbt:00005131
Synonyms: DA neuron; dopamine neuron
Parent terms: is a aminergic neuron
Child terms with annotated genes: mushroom body dopaminergic neuron (4); adult dopaminergic neuron (23); larval dopaminergic neuron (2)

Genes whose perturbation gives this phenotype (14):
- atl (atlastin): atl<1> PMID:17030474
- Dhpr (Dihydropteridine reductase): Dhpr<17-4> (adult stage) PMID:31555733
- dj-1beta (dj-1beta): dj-1β<ex54> (adult stage) PMID:23593018; dj-1β<a> PMID:16139214; dj-1β<b> PMID:16139214
- Idh (Isocitrate dehydrogenase): Idh<GE9298> (adult stage, progressive) PMID:28827794
- kermit (kermit): kermit<M262> PMID:21029723
- Lrrk (Leucine-rich repeat kinase): Lrrk<e03680> PMID:17498648
- mir-let7 (let-7): mir-let7<Δ.cSa> PMID:20671708
- park (parkin): park<25> PMID:23933751
- Pgi (Phosphoglucose isomerase): Pgi<EY09730> (progressive) PMID:24882066
- Pink1 (PTEN-induced putative kinase 1): Pink1<B9> (adult stage) PMID:27906179; Pink1<B9> (adult stage) PMID:22378780; Pink1<B9> (adult stage) PMID:25565208; 5 more
- sni (sniffer): sni<unspecified> (progressive) PMID:18243716
- Torsin (torsin): Torsin<KO13> (third instar larval stage) PMID:22022556
- Trim9 (Tripartite motif containing 9): Trim9<46> PMID:21338947
- tup (tailup): tup<isl-1> (embryonic stage) PMID:9115734

Further genes annotated to more specific terms (22):
EndoB Thor srl iPLA2-VIA Atg8a Sirt1 TBPH Rab32 aux mam st Synj mAcon1 vex fru mbt Fer2 Vmat Chchd2 N comt foxo
